GO term: proteasome core complex, beta-subunit complex
Species: Danio rerio
Database: Gene Ontology annotations
Description: The proteasome core subcomplex that constitutes the two inner rings of the proteasome core complex. An example of this component is found in Mus musculus.
Identifier: GO:0019774
Parent terms: is a protein-containing complex; part of intracellular anatomical structure; part of proteasome core complex
Aspect: cellular component
Evidence codes: IBA biological aspect of ancestor

Genes annotated directly (3):
- psmb10 (proteasome 20S subunit beta 10): part of, IBA
- psmb7 (proteasome 20S subunit beta 7): part of, IBA
- psmb9a (proteasome 20S subunit beta 9a): part of, IBA
